Phenotype: Seasonal allergy
Species: Homo sapiens
Database: Human Phenotype Ontology gene annotations
Description: An allergy experienced at a particular time of year when trees or grasses pollinate and elicit an allergic reaction.
Identifier: HP:0012395
Parent terms: is a Allergy

Genes with this phenotype in their diseases (1):
- SPINK5 (serine peptidase inhibitor Kazal type 5): Netherton syndrome (OMIM:256500, 7/20)
